# transmembrane transporter complex

Organism: Homo sapiens
Source: Harmonizome dataset COMPARTMENTS Text-mining Protein Localization Evidence Scores
Set type: cellular component
Association: protein-cellular component associations from automated text-mining of biomedical literature
Measurement: association by text-mining

A transmembrane protein complex which enables the transfer of a substance from one side of a membrane to the other. (Gene Ontology, GO_1902495)

Genes (543):
CATSPER1, CATSPER2, CATSPER4, CATSPER3, LGI1, KCNU1, CNTNAP2, SLC9C1, CATSPERB, CATSPERG, CLCA1, CLCA2, CLCA4, KCNQ1, DNAH8, ABCC8, WNK1, KCNJ11, CFTR, GRIA4, GRIA1, GAD2, DPYSL5, KCNMA1, KCNE1,
SCN3A, UQCRFS1, TRPM5, INS, PKP2, KCNC1, KCNJ8, PNMA2, SCN8A, TRPM4, CLCN3, GRIK1, TRPM6, UQCRB, TRPM3, KCNJ12, SOX5, ABCC9, CLCNKB, KCNA1, GLDN, CHRNA4, ANO1, SOD2, KNG1,
CNTN2, CACNA2D3, KCNJ1, UQCRQ, UQCRC2, KCNT1, UQCR10, DPP6, CAT, ANK3, CACNA1G, SCNN1A, BCS1L, GUCY2C, NPR1, GLRA3, CLEC2B, TRPV6, CLCN2, P2RY2, TRPV5, SLC12A1, CACNA1S, CACNA2D2, GABBR1,
ST6GALNAC5, ADORA1, TTC19, CAMP, BEST1, TRPM7, CSN3, HTR3A, PTBP1, UNC80, EDN1, SLC12A3, UQCRC1, SOX9, LYRM7, MGAM, BSND, KCNJ2, ANO2, CYC1, PKD2, BEST4, SLC12A7, FES, DHODH,
BEST2, PKD1, NALCN, ITGA2, KCNN4, CLCN1, SCN4A, PAX4, GRIA2, CALM3, CALM2, CALM1, ADCY2, ATP12A, ATP4A, HVCN1, CLCN5, GCG, CLEC19A, NDUFA5, ANO10, BEST3, FOLR2, HIF1A, GRM1,
GLUD1, TNF, CDSN, SLC12A6, ANO9, SLC26A9, LRP4, FOLR1, CLCN6, GCK, CTH, NRK, ANO6, CEBPZ, KCNAB1, NHERF1, CLNS1A, GLRA1, AVP, PKD1L3, VIP, PKD2L1, HTR2C, ABCB1, MIR210,
ENSA, CYP2J2, GRIN2C, TTYH3, CLCNKA, KCNE2, FXYD1, PRKG1, MRPL40, HM13, SLC26A3, NALF2, ST8SIA2, SP8, CLEC3A, ANO5, CACNA1A, RELN, RPIA, CLEC10A, HADH, CASP3, SLC26A7, CALCA, PDE5A,
IL2RG, TSKU, NPPA, RHAG, GLI1, ANO4, CRYZ, ZDHHC8, REN, PRKG2, MIPEP, SDHB, LEP, ATP11A, GRIP1, FOXF2, DEGS2, PSCA, CA4, SLC26A6, CRYGD, EDNRA, OR6B2, ANO7, PTGDS,
NOC2L, GJA1, MBD5, SLC16A1, TALDO1, JUN, OR2AG1, NHERF2, SGK1, KCNC4, TAC1, NOS3, DAG1, STC1, IL9, CHD4, FGF14, TTYH1, CLCN7, HESX1, CS, MMP10, HADHA, LAMA2, NTS,
CLCN4, TFAM, AMPH, ACO2, ANO3, ADO, STOML2, TBXA2R, ASIC1, GPR135, NDUFA1, DERL1, STX1A, EPHX2, CA2, PDP1, WARS1, DPYSL2, PTGER3, SPATA21, KCNJ14, CAMK2G, SLC12A5, LEO1, HDAC5,
CBS, KCNK1, GART, KCNA5, COQ2, ADRB2, COX6B1, KCNK5, AKT1, P2RY6, SDHC, ALPG, ALPL, ALPP, KMT2A, FGF1, SLC25A51, PTCD2, PTGER2, SLC26A2, GZMB, A4GALT, EDN3, SLC8A1, KCNJ10,
NDUFS4, PLA2G1B, MEF2C, GRIN2A, ATP5PO, KCNN2, VDAC1, TRPV1, FCGR1A, GAL, NPY, ENGASE, PTGS2, PTGIR, RACK1, AQP4, COQ9, PSMA8, NHERF4, PHF12, IL32, DECR1, LEPR, PTAFR, KCNC2,
NPR2, TBXAS1, RNGTT, SRD5A2, VEGFA, COX4I2, PMPCB, MXD3, HCN2, PTPN3, CNGA2, SCO1, CCK, RTN4IP1, ACBD6, PSMA4, ACTBL2, SRY, CSN1S1, SDHD, COQ6, COQ3, COX10, NDUFB4, UQCC3,
NDUFS8, COX4I1, ANXA4, COQ5, PRDX5, MRPL49, CYCS, OGDH, ROMO1, NDUFS3, PDSS2, MRPS27, SAMHD1, GPX1, PLEKHM3, ALDH1L2, H2BC6, H2BC10, H2BC8, ARPP21, IMMT, IGLL5, SLC25A1, TMEM70, COQ8A,
RIC8A, JDP2, BTD, SCO2, PPP1R14A, TEAD2, MTG1, NDUFS7, GPX5, SIRT3, GPX4, CDH22, TAFAZZIN, TUBB6, GPD2, CCDC62, NDUFA6, COX7C, ATP5F1A, MTSS1, FCF1, LAMB2, ATP5F1B, NDUFS2, CPLX1,
UQCRH, MTRFR, GATB, UCP3, SDHAF1, TXNDC12, ACADS, PTCD1, PTCD3, GPD1L, DHX9, ATP5IF1, ISCU, ATP6V1A, NQO1, HFE, CRK, SLC25A27, PSMA3, ADM2, ASIC2, FBXO44, EGLN1, CPT2, RGMA,
CCT6A, BCHE, ACRBP, PON2, SEMA3D, GIP, DLD, BDH1, DACT1, AKTIP, SLC2A2, ALAS2, ERP29, CACNA1C, TIMM23, NPTX2, PSMA6, PGS1, REV1, PLSCR3, QPCT, MFN2, COQ4, ATP6V1H, UCP2,
MECP2, LAD1, PDYN, SCNN1B, IDH2, FKBP1A, REV3L, GTF3C1, HCRT, PSMA5, ETFB, PDZD2, FFAR1, HTR1A, GLDC, MAPK13, MAP2K3, MTRF1L, LINS1, NUBPL, NDUFA12, NOX4, COX6A1, TXNDC9, ALAS1,
KCNIP4, SDHA, ACOT7, SLC49A4, HLA-C, LDHA, FETUB, PSAT1, UST, COX15, GPR176, MYL11, BAX, KCNJ5, COXFA4, CCL2, DNTT, CDKN1C, OPRM1, IKZF3, ELAC2, MTRF1, PKD1P6, SHMT1, PPARGC1A,
CDO1, HLA-DOB, COX6C, ACHE, OXA1L, KCNK6, BACE1, SURF1, SST, PLOD1, TRPA1, TRNAU1AP, PRDX2, PDE9A, HSPB1, PRODH, PSMA1, ANK1, COX7A1, HNF4A, HIF3A, NLRP12, FOS, GHRL, HSPD1,
TXNRD2, TNNT2, KCNQ4, P2RX2, PTGFR, ADCYAP1, CELSR3, KLHL17, FXYD3, GNAQ, CASP9, DPM1, SLC4A2, SLC2A1, WWP2, CREB1, DRD2, OXCT1, DMD, HDX, CFL1, INSR, ATP5MC3, GYG1, NPPC,
TNFSF13B, CFAP410, SCNN1G, SIM2, MT-ATP8, SACS, SLC6A3, TJP1, SLC6A7, IL13, OSTM1, GPER1, PLCG1, PTPRD, UBE3A, MMP7, UBIAD1, PYY
